Relations of Homo sapiens COG6 in MSigDB transcription factor motif sets, through Pathway Commons

COG6 has its expression controlled by MEF2A; NRF1.